Ankylosing spondylitis
Homo sapiens, Enrichr library DisGeNET

Set type: genes associated with a disease
Resource: https://www.disgenet.org

Genes (347):
ACE, ACTA2, ADCY3, ADCY7, ADGRL2, ANK1, ANKH, ANKRD55, ANO6, ANTXR2, ANXA6, AQP1, AR, ARSA, ASAP2, ATG16L1, ATG5, ATXN2L, BACH2, BANK1, BAS, BCL11B, BMP2, BMP6, BSN,
BW16, BW60, BW62, C17orf67, CA1, CARD9, CARINH, CAST, CCL2, CCR9, CD14, CD226, CD276, CD28, CD38, CD6, CD68, CD69, CDKAL1, CDR3, CEP43, CLEC16A, CMC1, CNOT3, CPQ,
CRB1, CREB3L1, CREM, CRP, CSF1, CSF2, CSN3, CTLA4, CUX1, CYP1A1, CYP24A1, CYP26A1, CYP26C1, CYP2B6, CYP2C9, CYP2D6, CYP3A5, DAP, DBP, DENND1B, DLAT, DNMT3A, DUSP4, E2F2, EBI3,
EDIL3, ENPP1, EP300, ERAP1, ERAP2, ERN1, ETS1, FBN1, FCGR2A, FCRL4, FIBP, FLJ31356, FLNB, FLVCR2, FNBP1, FNDC3A, FOXO1, FTH1, FUT2, GAL3ST2, GATA3, GBA1LP, GC, GCKR, GDE1,
GEM, GINS1, GINS2, GNA12, GORASP1, GPR35, HAPLN1, HAVCR2, HCG9, HCLS1, HDAC7, HHAT, HIPK1, HLA-A, HLA-B, HLA-C, HLA-DOA, HLA-DPA1, HLA-DPB1, HLA-DRB1, HLA-E, HP, HSPA14, HSPA1A, HSPA1B,
HSPA1L, HSPA2, HSPA5, HSPB1, HSPD1, IFIH1, IFNA1, IFNA13, IFNG, IFNGR2, IFNL1, IGF2, IGF2-AS, IHH, IL10, IL12B, IL13, IL17A, IL17D, IL18R1, IL1A, IL1B, IL1R1, IL1R2, IL1RN,
IL2, IL21-AS1, IL22, IL23A, IL23R, IL27, IL2RA, IL2RB, IL2RG, IL32, IL36RN, IL37, IL38, IL4, IL6, IL6R, INS-IGF2, IRGM, IRS1, ITGAL, JAK2, JAZF1, JMY, KDM5A, KDR,
KEAP1, KHSRP, KIF21B, KIR2DL1, KIR2DL5A, KIR2DL5B, KIR2DS1, KIR2DS5, KIR3DL1, KIR3DL2, KIR3DS1, KRT20, KSR1, LAIR2, LDLR, LEP, LIF, LINC00824, LINC01149, LINC01250, LINC01934, LINC02213, LRIT1, LRP5, LRRK2,
LTA, LTBR, LURAP1L, LURAP1L-AS1, MBL2, MCAM, MEFV, MICA, MIR10B, MIR146A, MIR182, MIR21, MIR221, MIR499A, MIRLET7I, MMP3, MRAP, MS4A1, MST1, MT-CO2, MTCO2P12, MYBPC3, MYRF, NCR2, NDFIP1,
NFATC1, NFKB1, NLRP3, NOD2, NOG, NOS2, NPEPPS, NR5A2, NXF1, NXPE1, ORAI1, ORMDL3, OSMR, OTULIN, PAM, PARK7, PDCD1, PDCD4, PDLIM7, PKIG, PLAU, PON1, PPARGC1B, PPP2R3C, PRF1,
PRKCB, PRKCQ, PSIP1, PSMB8, PSMB9, PTGER4, PTGIS, PTGS2, PTPN2, PTPN22, PUS10, RBM45, REL-DT, RELA, RGS11, RHEB, RIC8B, RORC, RPS6KB1, RTEL1-TNFRSF6B, RUNX3, SAA1, SBNO2, SCD5, SEC14L2,
SERPINA1, SETD1A, SH2B3, SHCBP1, SIGLEC7, SIRAL2, SKAP2, SLC17A2, SLC9A8, SMAD3, SNAPC4, SP140, SPARC, SPMIP7, SPOCK2, SPP1, SQSTM1, STAT3, STAT6, STIM1, SUOX, SYT1, TAP1, TAP2, TAPBP,
TAT, TBKBP1, TESPA1, TEX41, TGFB1, THADA, TIMP1, TLR2, TLR4, TLR5, TNF, TNFAIP3, TNFRSF11B, TNFRSF14, TNFRSF1A, TNFRSF1B, TNFRSF6B, TNFSF10, TNFSF11, TNFSF15, TNIP1, TRAF4, TRAF5, TRBV20OR9-2, TREM1,
TREML2, TRIM31, TRIM31-AS1, TRPM3, TSPAN14, TXNDC5, TYK2, UBASH3A, UBASH3B, UBE2L3, UQCR10, USO1, VDR, VEGFA, VEGFC, VEGFD, WG, WNK1, ZMIZ1, ZNF365, ZNF831, ZPBP2
